HP_ABNORMAL_DIGIT_MORPHOLOGY
Homo sapiens, MSigDB 2026.2.Hs, Human Phenotype Ontology

Abnormal digit morphology. A morphological abnormality of a digit, i.e., of a finger or toe. [https://orcid.org/0000-0002-0736-9199]

Exact source: HP:0011297

Members (1634):
ACSL4, GNB4, IFT43, PHF21A, EVC2, OBSL1, AFF2, DNAL1, CHCHD10, RIPPLY2, NPHP1, TAF6, SLC4A10, DYNC2LI1, BMPR1A, LHX4, RLIM, PLXND1, NAA20, ANKRD11, SP7, RNU6ATAC, TMEM107, CDKL5, CHST14,
NSD1, B3GLCT, LONP1, PRKAR1B, ORC4, HERC2, CHST3, TNNT3, EIF4A2, DAW1, MOCS3, MAX, ATP11A, SEC24C, BRIP1, TMEM218, SIGMAR1, BICRA, SRCAP, CHUK, ERBB2, ARID2, FIG4, RYR1, HEY2,
ANAPC1, FBN2, MLXIPL, COL12A1, CBFB, EIF4H, GATAD2B, SALL4, TMEM53, ASXL1, SFTPB, CTSK, UFD1, KDSR, EDA, MYCN, RMP64, RNU5B-1, CREBBP, DACT1, PPP2R5C, COL6A3, CNTNAP2, SOS2, GGCX,
GDF6, CIBAR1, WDR35, SFTPC, ACBD6, DNAAF3, TOPORS, CANT1, RSPH9, BAP1, PLCB3, NSMCE2, CTCF, FLI1, G6PC3, CEP164, CEP19, ZNF462, NGLY1, TBX1, TRAIP, BBS1, KLF13, SSR4, KIF21A,
DLK1, PDGFRB, ARSL, SYNGAP1, TRIP12, IFT81, POGZ, FANCD2, ZNF407, MORC2, FAT4, ITGA7, WDR83OS, REV3L, EBP, SPTAN1, RALA, CBS, RPL17, SFTPA1, GATA4, ADAMTS3, MEGF8, IGHMBP2, RFC2,
TGFBR2, PEX6, ROBO1, SLC29A3, LOX, WDR73, GP1BB, MAP3K7, ALG8, TRIP13, TRA2B, APC, TCF20, TP63, ARL13B, EIF5A, CHSY1, NELFA, ATRX, CILK1, LAGE3, FAM13A, H3-3B, MAN1B1, RAC1,
TMEM138, MAN2C1, NSUN2, NT5C2, MTM1, LIG4, LMNA, MADD, PROP1, MEGF10, IFT122, PAICS, SCN9A, PRKAR1A, CIROZ, AMOTL1, TBX3, CLCF1, PTRH2, CEP57, POR, PDPN, PITX1, KLHL41, ATP9A,
WASF1, MSH4, FDFT1, MAP3K20, FRA10AC1, RSPRY1, NPR2, NIPBL, P4HTM, WSB2, NOTCH1, GABBR1, GNPTAB, MAP2K2, ACAN, IFT80, WNT5A, KDM5B, ALX1, PAH, CSNK2A1, BCORL1, FANCC, NFASC, IRX5,
DNAH5, GPKOW, SLC12A6, SCN4A, SLC9A6, TRIP11, NFKBIL1, BRCA1, BCL11A, SLC32A1, DOT1L, CTNND1, HYLS1, LFNG, MYBPC1, DLL4, PRDM5, CFAP300, MMP23B, GATA6, SUFU, NUP133, SUZ12, RPL18, FANCA,
IGF1, SH2B1, CCDC88A, ZIC3, PURA, TNNI2, SPEF2, CHD6, PRKCZ, CFAP418, RPL9, IL10, ZNHIT3, FBN1, TBX22, HYDIN, DYNC2H1, LIFR, IQSEC2, ZNF469, ALDH18A1, COPB1, ADGRG6, LTBP2, GPX4,
PHOX2A, ZRSR2, WDR11, DNAJB13, TUBB3, ZNF423, BMP15, PTBP1, WBP4, KANSL1, SCAPER, PDE3A, MIR17HG, RAB7A, ATAD1, NLRP1, ALG12, IARS2, CDAN1, REEP1, KATNB1, HOXA13, GORAB, AMMECR1, ZNF292,
CEP55, IPO8, ARPC4, AKT1, SMARCE1, SACS, CAPN3, PIGG, DCHS1, CFAP74, DPYSL5, RIGI, GTPBP1, ALX4, PTHLH, CCDC39, FGD1, H4C3, INTS8, SNORD115-1, MYSM1, ABCC8, NUP107, SNIP1, SMPD4,
COG7, RMRP, ABL1, TOP2B, RAB34, ALPK3, DYRK1A, TTN, BBS4, FBXW4, NXN, PRKD1, EXOSC5, COASY, CIITA, BMPR1B, IFT54, BBS9, ZNF141, RETREG1, PORCN, CHD8, RNU4ATAC, SCARF2, SPOUT1,
CHP1, CLIC2, DRC1, UBE2T, UPF3B, CDKN1C, GLI3, BMS1, RTN2, PWAR1, COX4I1, GATA2, OTUD5, RPS23, CHRNA7, TBL2, SLURP1, DHX30, INPP4A, CEP63, XPO1, TPRKB, KDR, PYCR1, SPRED2,
SLC39A8, COL5A2, LAS1L, UBA1, ALG9, CPLANE1, MAT2A, CDH3, AIP, POC1A, RAB18, GON4L, C2CD3, CTNND2, ITPR1, PSMB4, JUP, EBF3, TXNDC15, KRT14, RDH11, TSR2, EGR2, CBL, SBDS,
PNPLA6, NOTCH2, LARS1, BICD2, MPLKIP, HERC1, ARMC9, GTF3C3, DNAJC21, H4C9, TBCK, DYM, EXOC6B, MAP2K1, CWC27, ALDH6A1, EIF2AK4, KLHL40, NEFL, GTF2IRD1, ORC6, CCNK, UNC80, PRX, PIGW,
PIK3CA, AHI1, CBY1, NME8, PPP3CA, HARS1, ZIC1, FBLN5, ALX3, RAD21, LTBP1, STAG2, PLEC, AFF4, VPS13B, ERLIN2, SPTBN1, CENPE, KICS2, BLM, MBTPS1, ZFX, DDX59, PARN, SLC26A2,
RAPSN, PCGF2, SMARCA4, KCNJ2, PIGH, TWIST2, COL10A1, PIK3CD, PTEN, SLC13A1, HNRNPH2, UNC13A, PRKG2, COA7, MED12, IFT57, GATA5, SLC39A13, CHRND, RHOA, SOS1, AEBP1, ACP5, HRAS, FSHR,
FAM149B1, SPEN, GNAO1, DHCR7, EDA2R, HBA2, CIC, METTL27, VPS33A, AHSG, NECTIN1, SOX5, RFX7, KCNK4, PIGL, CDC42BPB, SLC35A3, PDE4D, GHR, PSMD12, ZSWIM6, SOX9, SCNN1B, ARHGEF2, H19,
KRT16, SLC25A22, CAMK2G, MFN2, EXT2, THOC6, LAMA5, MAPRE2, BMP2, SOX4, KRT10, KPTN, MYH3, FANCE, NARS1, AUTS2, CACNA1E, PRKACB, ERCC6, RNF13, DOK7, IFT56, MYL2, RPL11, DCLRE1C,
BMP4, SPIDR, GJB3, DDX3X, CYP26B1, PQBP1, KRAS, NUP37, WNK3, CD55, RPS17, TMEM70, LTBP4, LIMK1, RAF1, KDM5C, SMAD4, B3GAT3, ACTL6B, DNAAF11, NONO, SNORD116-1, KNSTRN, TRPM3, DRC2,
PTCRA, NEU1, LTBP3, BRAT1, RAB23, PPIB, PRIM1, EVC, FOXP1, TMEM147, PRMT7, IFT27, DLG4, GTPBP2, TSHZ3, RPL27, SCN1B, ADNP, ATR, SOX6, FIGLA, MTRR, COG1, TNXB, USP7,
MEF2C, LRRC56, PPP1R12A, RB1, YY1, MRAS, TAF4, STAG1, SIM1, BPNT2, B3GALT6, TPM3, CHD4, ITCH, DNAH7, RNF6, USP9X, KRT1, SLC35A2, ODAD2, MAU2, ACTB, TXNL4A, PUF60, SH3PXD2B,
PIK3R2, SHOC2, PRR12, CLIP2, SCLT1, ABCC9, NCKAP1L, BGN, ZMYM2, EOGT, ASPN, COX18, STX1A, CDH1, RFT1, ARL3, POP1, DYNC2I1, UBR5, SMARCA2, TFAP2B, KMT2B, RREB1, CCBE1, TRAPPC2,
STK36, RYR3, XRCC2, ASAH1, AP2M1, ABCA12, PTCH1, TGFB2, PPP1R15B, KIF26A, CHN1, FCGR2A, GLI1, KAT6A, CHRNG, OTUD6B, MBD5, OFD1, LSS, RPS26, PIBF1, GNAS, H4C5, BAZ1B, SNAPIN,
PDE6D, SBF1, TBCB, ANKLE2, RRAS, DNAAF2, PRKG1, ATP13A2, OSGEP, ARID1B, ARCN1, PGAP3, TAPT1, CLP1, CUL7, CPAP, TLK2, ALG3, NUDCD3, MYL11, SATB2, PYROXD1, POLE, NOS3, CTU2,
CUL4B, GNA11, TBX6, CDK13, CD96, DVL1, UBAP2L, NPHP3, HIC1, LAMB3, TERC, EP300, KCNJ8, HLA-DRB1, SMARCC2, NOG, NEUROD2, TUBB, SMO, CLCN3, ALDH3A2, DHODH, NUP85, ADAMTS10, FGFR1,
NSDHL, SEPTIN9, SCN2A, UQCC2, KDM6A, ATXN7L3, ADA, KMT2E, RHOBTB2, LRRC7, VCP, RBM8A, RAG2, DNAAF19, FAAP100, ZDHHC9, ACOX1, CNKSR2, GNB2, WNT10B, FLVCR1, DDX6, NARS2, BRD4, EIF2S3,
HINT1, TELO2, COL1A2, INTU, COG6, MFAP5, SEM1, TBX4, COL6A2, PI4KA, KIF15, ODAD3, MAD1L1, ADAMTS17, BRWD1, INPPL1, SMAD2, RNF31, ERI1, KCTD1, SLC35A1, TOR1AIP1, RASGRP1, BMP1, RPS19,
LZTR1, RNU2-2, PTPN11, LZTFL1, SUCLG1, MAP1B, OTX2, ALOXE3, LRBA, NOTCH3, ZMPSTE24, SLC35D1, IFT140, CD244, ATP6V1E1, DDR2, WNT4, MEIS2, TBX5, MARS2, CEP295, ADA2, GBF1, ALMS1, WNK1,
GMNN, FOXJ1, IFT52, GBA1, KIF3B, PTDSS1, PLK4, SYNE1, ZSWIM7, CTNNB1, GALNT2, CCNO, INPP5E, CRKL, SCNN1G, GDAP1, NAA80, MKS1, EPB41L1, MCIDAS, GPC4, PIGY, VAC14, ANTXR1, SLC2A10,
ARL6, EMG1, POLR1A, PPP2R5D, DLX3, MTHFS, ADH5, PEPD, FOXA2, YWHAE, CPT1C, BBS5, HNRNPK, ERCC3, TASP1, PMP2, TP53RK, ACVR1, GRB10, RAG1, IDUA, LEMD3, XYLT1, IRF1, LBR,
SNX14, RPL8, B9D2, SIK3, EPS15L1, EXTL3, BIN1, AGO2, EHMT1, KCNJ11, PACS2, MECOM, QRICH1, DVL3, CNTN1, CDC6, HDAC4, ACTA1, GATA1, NKX3-2, ESAM, DPM1, MGAT2, SPRTN, HESX1,
SLCO2A1, SCNN1A, COL5A1, OPA3, COLEC10, TRPV4, TBC1D32, TMEM216, NME5, LGI1, TUBB2B, BUD23, SLC25A24, TCTN2, VRK1, SEMA5A, RNF113A, KCNAB2, DPP9, EFEMP2, HSD17B4, SLX4, BRCA2, ASXL3, TTC12,
ATN1, RPS6KA3, MGP, WDPCP, ODC1, MYH11, UGGT1, WDR4, RSPH3, COMP, CRNKL1, BHLHA9, DOCK3, CCN6, PWRN1, DPAGT1, MSX2, CAMTA1, ATRIP, RAB3GAP2, HES7, SLC9A7, MOGS, CUL3, FARSA,
FANCG, ADAMTSL2, LRP4, DDX11, ALG6, ERCC8, ELFN1, RPGRIP1, MYOD1, FGFRL1, MARK2, MITF, MSL3, SPOP, SLC5A6, AIFM1, DNM1L, KMT5B, KIF1B, SLC16A2, STUB1, PSMB10, ITGB6, IL2RG, TFE3,
DNMT3A, GJA8, RPS28, PAK3, CASZ1, B9D1, JKAMP, PEX7, MARS1, NFIX, ALDH1A2, CTSC, TMCO1, SKI, KRT9, MACROH2A1, RBM10, DYNC2I2, TBR1, TCF4, ITPR3, DLL3, WAC, INTS1, ZNF699,
YRDC, CHD2, PPM1D, SMG9, CHRNA1, HMGA2, TOR1A, MYLK, GTF2IRD2, SRSF1, UBE2A, DNAAF4, GRIP1, RPS10, KDM1A, TUBA1A, MBTPS2, DNAI1, MED12L, SLC6A11, COMT, GLDN, DNAH9, SMARCD2, GDF1,
DMRT2, CTDP1, KDM2B, HSPG2, NAV3, SLC2A1, LRSAM1, RAD51, BBS12, HSPB8, FBXW11, PTCH2, SLC34A2, WDR19, SON, JARID2, LETM1, CPT2, RUNX2, HUWE1, KCNE5, SLC18A3, TWIST1, TCTN1, SUMF1,
ATL3, FAM111A, ACTG2, PNKP, MUC5B, SMOC1, LHX3, CFAP298, CFAP221, SCN1A, SHMT2, CACNA1G, IL6ST, GNAS-AS1, RAB33B, RSPH4A, TTI2, KMT2D, TBC1D2B, IFT172, BBIP1, SPEG, SALL1, ABCA3, KIF1A,
OCRL, COL11A2, PLAG1, GNB1, NALCN, VPS35L, PLAA, CTBP1, BBS2, POLR3H, REL, MTOR, PDXK, RTL1, FKBP6, FZD2, KMT2C, HIRA, FGF10, BBS10, PPP2R1A, TPM2, DNAJC30, BSCL2, CASK,
TERT, DPH5, RAB3GAP1, FANCI, MAPKAPK5, MAF, SIN3A, COG8, CARS1, ALG14, IARS1, PIEZO2, SLC35B2, FANCM, FOXE3, PPP1CB, AARS1, HDAC8, PIGA, LRRC8C, RPL35, GINS3, PRKACA, KDM5A, HHAT,
ARID1A, CCND2, RPS7, TTC8, CFTR, BUB1B, PHF6, ZMIZ1, PSAT1, GCH1, BNC1, SATB1, POU1F1, NPAP1, TFR2, PIGB, RPS15A, MKKS, SBF2, CDH11, TRIM8, MYMX, HNRNPH1, PUM1, ERCC5,
PCDHGC4, VKORC1, TRMT10A, EN1, HIVEP2, PIK3C2A, CYP27A1, EMILIN1, CCDC22, L1CAM, FANCF, PHGDH, AMER1, PSMB8, SOD1, MAB21L2, NRAS, JMJD1C, PEX1, ATP6V1B2, SHANK3, FANCB, FN1, NIN, ZNF668,
RECQL4, GABRA3, MAFB, BRF1, ANTXR2, HEPACAM, VPS51, CLXN, HPGD, DNAH1, TRIM33, FAM20C, ZEB2, LMNB2, GNPNAT1, PPP1R21, CHD1, ERF, ARHGAP31, DNAAF6, RPS27, CAPRIN1, CACHD1, MESP2, TBX2,
MATN3, SVBP, RAI1, UBE3B, RUSC2, MKRN3, TMEM231, TFAP2A, GNPTG, COX7B, SPAG1, BNIP1, PHF8, GAS2L2, SELENON, CNOT2, PTF1A, BRPF1, PAFAH1B1, FBXO28, SMARCB1, PAX1, GPR101, SF3B4, SMC1A,
COL11A1, SETD5, KIAA0825, NEK10, MAPK1, UBE3A, CITED2, FBLN1, CDCA7, FEM1B, HECTD4, ACTA2, EMC1, TDO2, ERCC1, PLEKHG5, BPTF, TRAPPC9, COL6A1, HYAL2, DLX5, KIAA0753, XYLT2, NBN, C12orf57,
GJB4, RBPJ, RIN2, TMEM237, GLI2, RNU4-2, NSD2, STAMBP, EXT1, MALT1, SMS, PIK3R1, INSR, CRB2, SNRPB, FHL1, NEXMIF, TCF12, MED16, IFITM5, CEP41, SLC25A46, FXN, DPYS, DSP,
SIN3B, PGM3, PMM2, DST, PDZD8, CCDC8, BTRC, SIK1, SCUBE3, HSPB1, EXOSC2, EIF2AK3, BANF1, HBA1, ARVCF, CDC45, HYOU1, RECQL, ITGB4, BBS7, EEFSEC, COL27A1, GJA1, NEK1, GARS1,
RPL35A, TONSL, FBXO11, DARS2, SEMA3E, NR4A2, PIGV, TRPS1, PLAAT3, BMPER, IL7R, CACNA1C, RBMX, IFT74, FAM177A1, FTSJ1, JAG1, COG5, KAT6B, TGFB1, MPZ, AP1G1, NR5A1, HYAL1, CPLX1,
KAT8, SYT2, CNOT1, BUB3, ADAMTSL1, SMC3, ARL6IP6, MET, DCPS, PMP22, RPL15, BORCS8, FLNB, MRPS28, PHYH, HEPHL1, IDH1, KIFBP, SAMD9, RPS24, ALOX12B, COL1A1, SLC6A9, THSD4, SLC35C1,
PHIP, MTR, SMARCAD1, RTTN, FREM2, MYRF, BRAF, CKAP2L, DPF2, SRY, WNT7A, KIF22, PRG4, MAD2L2, LAMA3, POLA1, PAPPA2, NHS, ODAD4, KIAA0586, SLC22A4, LUZP1, PIGS, CCDC47, NOD2,
PIGO, RERE, COL17A1, NDRG1, DRC4, POT1, NSMF, CEP152, XRCC4, ASPH, CERT1, LEF1, B4GALT7, TLL1, GNE, PPOX, KCNH1, FRAS1, SETD1B, ERMARD, EZH2, DYNLT2B, PCYT1A, GPC3, SF3B2,
PPFIA3, EFNB1, FREM1, RSPH1, NUP88, CCDC28B, CRPPA, SVIL, MMP2, LMBR1, NKAP, TRMT5, WFS1, ARX, NLRP3, CHD7, SUPT16H, PGAP2, ADAT3, GJB6, RAC3, TPR, TBC1D24, RRAS2, RBBP8,
TRRAP, CSGALNACT1, DMXL2, SFTPA2, SIL1, GTF2E2, PEX5, MECP2, FGFR3, MED13L, CHST11, KCNK9, PIGF, KCNA1, KMT2A, COL25A1, ECEL1, NEB, TRAF7, CEP290, IGF1R, FBXO22, MYMK, ROR2, FLT3LG,
VPS37D, TGFBR1, HS2ST1, BCR, SETBP1, MIA3, SOX11, KCNN3, IL21, CRELD1, NDC1, MEG3, GABRD, FOXP2, DLX6, NCF1, DPH2, FGF16, PPP2R3C, RIT1, RPS20, FILIP1, MSL2, SMAD3, STK11,
INF2, MIR140, GON7, TBX15, CRLF1, ALG13, FTO, KDM6B, POLR3A, BUB1, GTF2I, TRIO, APC2, RFWD3, ODAD1, NRCAM, DNAAF1, CHASERR, PIGN, COL2A1, HACD1, HEATR3, MPV17, DONSON, DLEC1,
ZFPM2, ENG, TCTN3, TRIM32, GRM7, ZBTB20, CDC42, RIPK4, SMC5, ESCO2, LAMC2, FIBP, SHOX, DNAH11, PAN2, DHPS, CNOT3, CDIN1, FLNA, GTF2H5, RAD51C, TGFB3, TGDS, ATP2B1, NHEJ1,
CAMSAP1, ADAMTS15, ECE1, UBE4B, CDT1, SLC25A12, PAX3, FANCL, RSPO2, NKX2-5, CCDC32, KIF7, NEK9, CEP104, C1R, WIPI2, NECTIN4, PLOD3, SPART, MUSK, AKT3, PCNT, BLTP1, IGF2, MRPS16,
POLR3GL, EED, STN1, IRF6, NPR3, ADCY6, GDF5, CCDC40, PKDCC, CENPF, CSPP1, WDR26, CLCN7, MASP1, EFTUD2, H3-3A, IFIH1, SPECC1L, PIGQ, TM2D3, MAGEL2, SH3TC2, KATNIP, NBAS, PACS1,
NKX2-6, PROKR2, POMP, PIGK, CRIPT, DNAI2, YY1AP1, AP4M1, ACVRL1, COL3A1, ASCC3, CNTNAP1, RPGRIP1L, NR2F1, PTH1R, MCTP2, EXOSC9, RNF216, COG4, BCOR, SPRED1, TOGARAM1, PRDM16, ZMYND10, TMEM67,
HBB, UBR1, STX16, ARHGAP19, PALB2, ELN, UBA2, NCAPG2, IHH, ATG7, PSMC3IP, DCAF8, RHBDF2, IQCE, TMEM260, EFL1, LMOD3, TMEM94, MED25, MRPS22, RAB11B, MID2, NDE1, CC2D2A, CCNQ,
SLC12A2, RASA2, TAF1, SCNM1, WASHC5, RTEL1, ADAMTS2, BUD13, SHH, EIF4A3, CWF19L1, RPS29, LMX1B, DSE, RELN, GLMN, SC5D, NEDD4L, RBSN, ORC1, ERCC2, HNRNPR, DEAF1, DBH, FGF9,
ZC4H2, DHRS3, TARS1, MYH8, MTX2, SCAF4, NUP188, RPL26, SLC6A1, NAA10, DNA2, HOXA11, WLS, RPL31, TMEM270, PIGP, CDK10, SYT1, IL11RA, FGFR2, OGT, RPL5, ANO5, HOXD13, EFEMP1,
AFF3, TBL1XR1, DNAAF5, WWOX, KDM4B, RPL10, ACTG1, PYCR2, RAP1B, SMARCD1, SNRPN, KCNJ5, ATP7A, TTC21B, RPGR, DBR1, PRKDC, IMPDH2, FERMT1, BTNL2, FKTN, GNAI1, SOST, PAPSS2, GRIN1,
AHDC1, ERCC4, SDCCAG8, CEP120, DOCK6, FLT4, GJA5, PLOD1, SIAH1
